Curated Gene Ontology annotations of one organism
Evidence codes: EXP inferred from experiment

extracellular region (cellular component, GO:0005576)
- F8QN53 (Acidic phospholipase A2 Vur-PL2B): located in, EXP PMID:21185324
- F8QN50 (Basic phospholipase A2 homolog Vur-S49): located in, EXP PMID:25522251
- P0DKL7 (Basic phospholipase A2 homolog Vur-S49 analog): located in, EXP PMID:21185324
- F8QN54 (Basic phospholipase A2 vurtoxin): located in, EXP PMID:21185324

A2-type glycerophospholipase activity (molecular function, GO:0004623)
- F8QN53: enables, EXP PMID:21185324
- F8QN54: enables, EXP PMID:25522251

Organism: Vipera renardi
